Organism: Homo sapiens
Source: miEAA, miRWalk GO mature

microRNAs (6):
- hsa-let-7e-5p
- hsa-miR-10b-5p
- hsa-miR-193b-3p
- hsa-miR-20a-3p
- hsa-miR-335-5p
- hsa-miR-370-3p

microRNA set: GO0045762 positive regulation of adenylate cyclase activity
